Organism: Homo sapiens
Source: miEAA, GO Annotations indirect mature

microRNAs (21):
- hsa-miR-100-5p
- hsa-miR-1296-5p
- hsa-miR-1301-3p
- hsa-miR-18a-5p
- hsa-miR-18b-5p
- hsa-miR-196a-5p
- hsa-miR-222-3p
- hsa-miR-26b-5p
- hsa-miR-296-3p
- hsa-miR-3125
- hsa-miR-3185
- hsa-miR-361-3p
- hsa-miR-361-5p
- hsa-miR-383-5p
- hsa-miR-3916
- hsa-miR-4433a-3p
- hsa-miR-4735-3p
- hsa-miR-4768-3p
- hsa-miR-4772-5p
- hsa-miR-6859-5p
- hsa-miR-935

microRNA set: positive regulation of Lys63-specific deubiquitinase activity (GO:1903007)
